# Epidermal growth factor receptor (EGFR) pathway

Organism: Homo sapiens
Source: Enrichr library BioPlanet 2019
Set type: genes taking part in a curated pathway
Resource: https://tripod.nih.gov/bioplanet/

Genes (111):
- MAPK6 (mitogen-activated protein kinase 6)
- ACTG2 (actin gamma 2, smooth muscle)
- SYNGAP1 (synaptic Ras GTPase activating protein 1)
- EEF2K (eukaryotic elongation factor 2 kinase)
- RHOC (ras homolog family member C)
- MAP2K6 (mitogen-activated protein kinase kinase 6)
- RPS6KA3 (ribosomal protein S6 kinase A3)
- MAP2K5 (mitogen-activated protein kinase kinase 5)
- RPS6KA1 (ribosomal protein S6 kinase A1)
- RPS6KA4 (ribosomal protein S6 kinase A4)
- BAD (BCL2 associated agonist of cell death)
- PRKCI (protein kinase C iota)
- AKT1 (AKT serine/threonine kinase 1)
- FOXO1 (forkhead box O1)
- VAV2 (vav guanine nucleotide exchange factor 2)
- AKT3 (AKT serine/threonine kinase 3)
- CYTH3 (cytohesin 3)
- TCEAL1 (transcription elongation factor A like 1)
- ERBB2 (erb-b2 receptor tyrosine kinase 2)
- MAPK11 (mitogen-activated protein kinase 11)
- PLCG2 (phospholipase C gamma 2)
- KRAS (KRas proto-oncogene, GTPase)
- MAPK10 (mitogen-activated protein kinase 10)
- PRKCZ (protein kinase C zeta)
- SPRY3 (sprouty RTK signaling antagonist 3)
- SOS1 (SOS Ras/Rac guanine nucleotide exchange factor 1)
- MAP2K4 (mitogen-activated protein kinase kinase 4)
- RPS6KB3
- CBL (Cbl proto-oncogene)
- PIK3R1 (phosphoinositide-3-kinase regulatory subunit 1)
- ACTA1 (actin alpha 1, skeletal muscle)
- MAPK14 (mitogen-activated protein kinase 14)
- VAV1 (vav guanine nucleotide exchange factor 1)
- ACTC1 (actin alpha cardiac muscle 1)
- RPS6KB2 (ribosomal protein S6 kinase B2)
- RHOV (ras homolog family member V)
- RAC3 (Rac family small GTPase 3)
- PRKCQ (protein kinase C theta)
- PRKCD (protein kinase C delta)
- RHOB (ras homolog family member B)
- RHOJ (ras homolog family member J)
- RHOD (ras homolog family member D)
- RAC1 (Rac family small GTPase 1)
- MAPK8 (mitogen-activated protein kinase 8)
- ACTB (actin beta)
- CREB1 (cAMP responsive element binding protein 1)
- SRC (SRC proto-oncogene, non-receptor tyrosine kinase)
- EGF (epidermal growth factor)
- SHC3 (SHC adaptor protein 3)
- CDKN2A (cyclin dependent kinase inhibitor 2A)
- SPRY2 (sprouty RTK signaling antagonist 2)
- RPS6KC1 (ribosomal protein S6 kinase C1)
- GRB7 (growth factor receptor bound protein 7)
- WASL (WASP like actin nucleation promoting factor)
- ACTA2 (actin alpha 2, smooth muscle)
- SPRY1 (sprouty RTK signaling antagonist 1)
- PIK3CA (phosphatidylinositol-4,5-bisphosphate 3-kinase catalytic subunit alpha)
- PRKCG (protein kinase C gamma)
- MAP2K2 (mitogen-activated protein kinase kinase 2)
- RAC2 (Rac family small GTPase 2)
- MAPK9 (mitogen-activated protein kinase 9)
- RHOH (ras homolog family member H)
- RPS6KA5 (ribosomal protein S6 kinase A5)
- VAV3 (vav guanine nucleotide exchange factor 3)
- HRAS (HRas proto-oncogene, GTPase)
- ERBB3 (erb-b2 receptor tyrosine kinase 3)
- MAP2K1 (mitogen-activated protein kinase kinase 1)
- EGFR (epidermal growth factor receptor)
- RPS6KB1 (ribosomal protein S6 kinase B1)
- RHOT1 (ras homolog family member T1)
- PRKCH (protein kinase C eta)
- NCK2 (NCK adaptor protein 2)
- NCK1 (NCK adaptor protein 1)
- CBLB (Cbl proto-oncogene B)
- SHC4 (SHC adaptor protein 4)
- MAPK1 (mitogen-activated protein kinase 1)
- MAPK12 (mitogen-activated protein kinase 12)
- RAF1 (Raf-1 proto-oncogene, serine/threonine kinase)
- SHC1 (SHC adaptor protein 1)
- PDPK1 (3-phosphoinositide dependent protein kinase 1)
- SOAT1 (sterol O-acyltransferase 1)
- NRAS (NRAS proto-oncogene, GTPase)
- SHC2 (SHC adaptor protein 2)
- RHOT2 (ras homolog family member T2)
- PRKCB (protein kinase C beta)
- RHOA (ras homolog family member A)
- ACTG1 (actin gamma 1)
- MAPK4 (mitogen-activated protein kinase 4)
- PIK3R2 (phosphoinositide-3-kinase regulatory subunit 2)
- RHOQ (ras homolog family member Q)
- GAB1 (GRB2 associated binding protein 1)
- MAP2K7 (mitogen-activated protein kinase kinase 7)
- MAPK13 (mitogen-activated protein kinase 13)
- RHOG (ras homolog family member G)
- SPRY4 (sprouty RTK signaling antagonist 4)
- PLCG1 (phospholipase C gamma 1)
- RHOU (ras homolog family member U)
- MAPK3 (mitogen-activated protein kinase 3)
- SOS2 (SOS Ras/Rho guanine nucleotide exchange factor 2)
- MAPK7 (mitogen-activated protein kinase 7)
- AKT2 (AKT serine/threonine kinase 2)
- CBLC (Cbl proto-oncogene C)
- MAP2K3 (mitogen-activated protein kinase kinase 3)
- JUN (Jun proto-oncogene, AP-1 transcription factor subunit)
- PRKCE (protein kinase C epsilon)
- PRKCA (protein kinase C alpha)
- RPS6KA6 (ribosomal protein S6 kinase A6)
- RPS6KA2 (ribosomal protein S6 kinase A2)
- MAPK15 (mitogen-activated protein kinase 15)
- GRB2 (growth factor receptor bound protein 2)
- RHOF (ras homolog family member F, filopodia associated)
